Organism: Drosophila melanogaster
Source: Alliance of Genome Resources disease annotations
Evidence codes: IEA electronic annotation

Associated genes (2):
- CG8916 (uncharacterized protein): implicated via orthology, IEA based on GABRA2 (Hsa)
- Grd (Glycine receptor): implicated via orthology, IEA based on GABRA2 (Hsa)

Disease: developmental and epileptic encephalopathy 78
A developmental and epileptic encephalopathy characterized by onset in the first days or weeks of life of refractory seizures followed by severely impaired intellectual development that has material basis in heterozygous mutation in the GABRA2 gene on chromosome 4p12.
Identifier: DOID:0112214
Synonyms: DEE78; early infantile epileptic encephalopathy 78; EIEE78
Parent terms: is a early infantile epileptic encephalopathy; is a autosomal dominant disease; is a developmental and epileptic encephalopathy
